# MYBL2 (MYB proto-oncogene like 2) (part 3 of 3)

Organism: Homo sapiens
Source: GTRD 20.06
Method: at least one ChIP-seq meta-cluster of the factor in the promoter, -1000 to +100 bp from the transcription start site

Bound genes, continued:
DHX36 TFAP4 ANKRD27 UBTF SHPRH SLC7A5P1 ANKRD40 ARMCX5-GPRASP2 ENSG00000105793 RPF2 NCAPG PGGT1B USP10 LOC105369167 ENSG00000225727 VEZF1 CWC22 SFXN5 IK ERLIN2 CUTC PDS5B TRAPPC14 H1-5 KANK1
SSUH2 TCFL5 AC073263.2 RPL21P42 TPM3 TMEM263 SMYD3 MRPS30-DT RNF220 SNHG11 BFAR TMBIM6 ALDH4A1 ENSG00000281311 STAT4-AS1 PCM1 METAP2 PTPN14 AL139099.4 CRIPT ATIC IL1RAP COPZ1 DMTF1 LINC01730
CTR9 TTC3 NAIF1 AC015802.1 CENATAC KIAA1586 LINC01844 TUBA1B TSFM AC068831.6 AD000671.3 FAM161A FANCA CTDP1 WSB2 FBXW8 ZBED6 CREBL2 ZNF252P DAZAP2 RHOBTB1 ZNF397 ZNF337-AS1 DDX17 PRR14
MOSPD2 TROAP ZNF687-AS1 IKBKG PCDH10 CHMP4B SLBP C18orf32 FPR1 CDC20-DT CADPS2 CEP162 ENSG00000244255 UBFD1 MTMR4 ISG20 NPHP1 NOTCH1 HENMT1 RALGAPA1 POMT2 FAHD1 MEF2C RN7SKP80 ATG16L1
ENSG00000280277 RPL7A SMC3 ZFP37 ELP5 MOB1B SHC1 TAPT1 RAB10 ENSG00000270562 AC022613.2 DERL2 TRAPPC1 ABCB9 AL136301.1 RPN1 DTNB DDX11-AS1 ZNF440 TP53 AC114401.1 THAP8 EIF2AK4 PSRC1 BARD1
NDRG1 ETF1 ENSG00000263063 HIP1 MRPL40 BMS1P4-AGAP5 PHLDB1 SYPL1 MEAK7 ENSG00000268133 PALM ARSK RNF2 SLC29A3 INPP1 EXOC6B FAM53A BCO1 SHOC2 SERAC1 PLK4 NCOA5 CCDC144NL RAB31 AP2A2
FAT1 KIF2A CCDC88B RRM2 PANK1 ADARB1 PRAF2 MIR210HG ALKBH7 ING1 CRYBB2P1 SNORD93 MIRLET7IHG STOML1 EVI5L ENSG00000264538 DDIT4-AS1 EWSR1 SOCS6 ZNF785 MTBP ENSG00000275406 GGCX NAT14 SYCE2
GPHRA GPR176 RAB4A-AS1 ENSG00000152926 PWWP3A ZBED11 EIF4E2 CDR2-DT HNF1A PPP2R5C TXNRD1 AL604028.1 TENT2 AC015726.2 Y_RNA LRP2BP MIR141 ACTR1B MASP1 ENSG00000272869 HERPUD1 ENSG00000283321 MRPL50 DENND10 NDUFV1-DT
ENSG00000148362 EMX1 UGT2B10 FAF2 DPH5 TMEM69 SCLT1 NFIA FOSL1 ELOA HSPA13 TTC23 AC068724.1 TEP1 LINC02288 DDIT3 TPI1P2 PRCP BEND3 CHP1 ENSG00000278388 ADCY7 UGDH-AS1 UNKL-AS1 ECSIT
SLC39A7 HM13-AS1 SLC25A5 AL162258.2 ENSG00000280407 ACSS3 SERPINB9 JOSD1 FAM181B RPP38-DT NELFCD ENSG00000224358 SNRPG AL162171.1 RHOF TRIR SLC35B1 ARMC2 SLC35F5 CDCA7 PNPLA4 RNU5E-6P MED7 CDK5R2 ZC3H12A
ENSG00000269646 ENSG00000225264 GNAI3 BTD IFT46 RPL24 ZNF383 ENSG00000203761 SMARCB1 AADACP1 FRS3 POLR1F HNRNPC DHCR24 ENSG00000271099 ELL2 KIF5B TPM1 MAML3 TSSK3 ENSG00000255234 PNRC1 TMEM186 SEC31A KAT2A
TTC33 TANGO2 RRAGC-DT AKAP7 DNAJB9 MYRFL LINC01770 ENSG00000275688 THAP3 GSTO2 ENSG00000280426 EFCAB7 TMEM147 MTRF1 GNPDA2 MTX3 GSTM3 ENSG00000258677 CIP2A WDR25 AL590714.1 PRC1 RABL6 MPC1 KLKB1
PSMD7 SNHG12 DYNC1LI2 RNF216P1 AC010319.3 LOC105372165 ACAT2 RHBDD1 RNFT2 SREBF1 QPCT LCAT PIGF NR3C2 EAPP NOL8 JAK1 ACSL5 BET1L WASL FYTTD1 LRIG3 SNX19 ATP9B AC106874.1
ENSG00000236751 ANGPTL2 PLAA AL392046.1 SLC25A10 FLT3LG TOR4A NUF2 TAF1A AKR1C3 ORC5 GHITM ZNF567 IER5L ZNF212 H2AC6 EMC4 ENSG00000268400 HJURP IRAK1BP1 PPM1D ERICH6-AS1 LPGAT1-AS1 TRAJ35 ZNF350
ENSG00000232065 AC025165.4 DNAAF11 ALAS1 KIF23-AS1 SART1 NR1H3 ZWINT UBE2D2 USP9X ENDOG RPL34 EAF2 GMPPA FBXO7 PCGF3-AS1 ICE2 ENSG00000264920 TAF10 ZNF670-ZNF695 CDK10 LINC00189 PAXIP1-DT ENSG00000268107 CHIT1
SNRPB RABIF ADAR ARL2-SNX15 ENSG00000267475 IMPDH1 PLAGL2 PIM1 SPOCD1 AC022509.4 NEK2-DT TRIM24 EXOSC4 TARS2 NIPSNAP2 TMED2 ENSG00000257921 MRPL14 ATP5F1E ENSG00000234509 ZNF48 MED15 MAP3K20 SMUG1 EEF1AKMT3
ENSG00000120709 LINC00240 RSL24D1 RNVU1-6 ASPH RNF32 RRAGA P4HB CSTF1 PIMREG MRM3 PDS5A RBM12B COMTD1 AC083880.1 IFT172 TMEM169 UBE3C SAR1B PCBP2 ZNF35 NAF1 SLC26A2 ENSG00000279753 ALYREF
LEAP2 ZNF473CR SNORD45C ENSG00000282827 ENSG00000259827 ENSG00000256591 GTPBP8 DUT ADIPOR1 ATP2B1 AP003306.1 SNTB2 SPHK1 RPS4X AC004233.1 DNAJB2 TM2D3 DR1 ENSG00000181135 PDZK1 PAFAH1B1 ANKHD1 ENSG00000272145 AL161756.1 ATP1A1
BCL6 CSKMT DST TOMM20 XIST ENSG00000281501 UBAP2L DGLUCY MIR4449 PSMD14 CBLL1-AS1 PLPP6 C20orf96 ARFGAP1 AC073283.2 SPEF1 AC051619.8 XRN1 ACER2 AC084211.1 KNTC1 NDUFAF8 TTC39C KAT7 FLOT2
ZNF586 NCOA4 AC112211.1 SNHG7 BCL2L13 ZCWPW2 PEG10 Z94721.1 GK5 ENSG00000249673 MINCR RNASE4 SOX12 SEL1L MIR3187 TJP1 AC073896.4 YIPF7 SNHG20 ENSG00000259409 ZNF761 VWA8-AS1 CRELD2 RTL8C MYEOV
RCCD1 AC024909.1 PHAF1 EHD1 SH2B1 ZSCAN32 PABPC4 ABHD13 MFSD11 DDB1 AL449266.1 MYNN C4orf46 PHIP MSTO1 ZNF267 IRF2BPL API5 NDUFA7 CRY2 PIGV RFC2 ENSG00000278621 LDLRAD4 POLE4
CCDC34 AVPI1 ANKRD11 DNMT1 DMGDH UCHL1 ENSG00000234350 DSP-AS1 C1RL AMIGO3 EPS8L2 CCDC126 RCL1 PDGFRB ENSG00000256632 LOC124902108 PARGP1 HPS5 AKAP1-DT UBAP2 HEXA AQP11 GLIPR2 ZNF343 RGS3
ZNF606 NFKB2 MAFK CCNG2 KTI12 PSAT1 SFPQ ENSG00000230955 ACACA WDR41 YAP1-DT USP19 CHAF1A VASP DPH3 PLCB4 ABHD14A ENSG00000273674 NLN N4BP1 RASSF4 PCCB CFI AP001062.1 ZNF821
SNHG1 MICU2 BBS12 TRAPPC3 LOC105371083 SETD6 DNTTIP1 BCL7C CHRNB2 SEC11C BCAR3 SDHAP4 SLC1A3 EXTL3-AS1 CCT6B AL662844.4 LOC124904890 SF3B6 TRIM5 THRAP3 UBE4B STX4 ENSG00000263307 AARS2 CAGE1
EXOC2 ZNF629 FRG1 HTT RNA5SP477 NUDT5 AP1M2 TRIM16L ENPP1 SLMAP POC1A ENSG00000235790 USP4 N4BP2L2 HDHD2 NEK1 PPWD1 ZNF436-AS1 ENSG00000261459 ENSG00000226435 CHCHD3 ENSG00000214439 ZNF701 TMEM160 CHILL1
CRTC3 CYB5D1 MIR624 ENSG00000283590 ENSG00000145979 AC015802.5 PRDM11 PEX10 MIR4258 NUP35 AL162386.2 RFESD PSMD14-DT HIRA CPS1 STRAP SLC35B2 MLXIP ENSG00000245958 MBTPS1 BBS4 CRADD LINC02870 MKRN2 HLA-A
AURKB CENPN HMGCS1 CD151 KANSL3 ZNF169 RBBP4 LRIG2-DT TAX1BP1 C7orf57 EMC7 ATP6V0D1-DT SMYD4 HSPA8 PTMA FTL YOD1 VPS72 CHD8 MASTL AC012313.7 NUP107 TTC1 MRPL35 CDC42
UFSP2 NAA60 COMMD1 ENSG00000269054 TRMT61B VAC14 CHTF8 GUCD1 PSME1 TMEM220 PIAS1 ENSG00000258568 WDR6 ENSG00000272662 DCUN1D3 AC245041.2 TNS4 MBTPS2 TLN2 DPH1 SMIM12 DNAAF5 NUP214 AC096745.2 BCL9
TM9SF1 TRMT44 AL691403.2 MKI67 AC079949.1 PIWIL2 TRIB2 ENSG00000257135 CYB5R4 CIDECP1 PRMT1 YIPF2 PTK2B KIF11 CD164 HSPA5-DT NPC2 DLEU2 ENSG00000269352 MIR3678 ADRA1D BUD31 TOMM40 TNFRSF10D AC005972.1
RNF225 PTCD1 ENSG00000245552 SLC24A1 ENSG00000272556 EXTL3 C5orf34 FASTKD5 XPNPEP1 QSOX1 DNLZ ALG10 RO60 RIBC1 ZCCHC8 SLC66A1 ATXN10 A2M PIPOX ZNF354B AC233992.1 FAM228B ANKRD24 SEC24C CLDN1
DPF1 RIOX2 SMG8 CLN6 HPN CDK5RAP3 PTPN2 LOC101929494 COMMD3-BMI1 AGFG1 ASTE1 SPCS3 CENPT GFOD3P SELENOH TDP2 IDE CKLF WFDC3 TAF6 GTSE1 TXN RBBP7 RPS18 TNFRSF21
GCH1 MACF1 GAS2 JUN DNAJC25-GNG10 ZGPAT ERMARD F10 ARL5B RNF166 ZNF775 RNU1-153P ENSG00000259595 NOPCHAP1 UQCC1 JRK ZNF627 SCAMP2 FADS2 LOC101929698 BIVM PHPT1 PGD MRPS31 NCLN
TIGD7 FBXW11 INTS7 ARHGEF17 FAM217B CEP83 SNRNP27 LETM1 ENSG00000269859 RNVU1-27 MYL6B TCHP VMP1 HILPDA-AS1 RPP14 U2AF1L4 TNNI2 GPAT4 AL162595.2 KLLN ZNF283 ENSG00000279840 SCAMP4 BRD8 ERFL
PTGES3 HSPE1-MOB4 STAG3L3 UBP1 TBCK RAD9A POLR2B KRT17 UBR4 TMED7 TKT PDHB CLPB MIR4470 RUSC2 CFL1P1 AC008686.1 ANP32B ENSG00000262903 LRP3 SNX25 ZMPSTE24 AC098850.2 DNPEP-AS1 SCARNA13
GPBP1 MITF AC093512.1 INO80C COL4A5 GPAA1 FAM13A MAP1LC3B ENSG00000268744 GTF2IRD2B FSD1 ZNF805 CTDSPL2 SANBR WDR59 FPGT ACYP2 AC245884.1 APOOL SH2D3A MED18 PHF8 MAD2L1BP DPYSL2 ENSG00000270024
PCAT19 CCDC86 VPS26B TEX55 TUBA1A ENSG00000245910 PINX1 SCAMP5 RNA5SP21 PCNP SOCS1 ZNF76 MVD CP MPND NELFB LOC101929609 POLM PRAC2 ENSG00000231304 RPL26 ZNF816 CEP295 RECQL5 ZNF432
MRPL11 HNRNPUL2 TMEM106B TRAPPC2B ZC3HAV1L TEKTIP1 MACIR PCID2 MRFAP1L2 ENSG00000277041 ADCK5 ADGRF3 ILF3 LRRFIP2 AL645941.1 ZNF608 PPP3CB MRPS33 ZSWIM6 RPSAP31 ZNF114 THAP7 SCAF11 HERPUD2-AS1 FOXM1
TRADD LINC02367 SMPD4 SLC7A6 MTIF2 ALKBH1 IRS1 ZNF77 TRAPPC11 RPS15A SDHAF4 STPG1 ADPGK ABR ZNF554 SEM1 TBP NUDT13 RAB8A CDCA3 KIDINS220 PXMP2 NEIL3 TMEM18 TMEM129
USP28 SCRIB PCED1A RNA5SP19 TMEM250 MPZL1 MCCC1 RNF144B GPX3 RPL31P15 MIR199A2 JMJD8 AC123595.2 LINC01347 DNAJC11 ERCC4 FBXO21 MIR3912 XRRA1 GPN2 AIRIM RECQL4 AP3M1 ENSG00000261884 NOP16
SMG1P1 TUBA1C RNF20 WDR33 ZNF10 RNVU1-21 SNORD12C NLRC4 BORCS7 TTC4 CEACAM1 ZNF174 ENSG00000187534 PITPNA-AS1 TAGLN2 MIR193BHG LIAT1 PLD3 TBL1X LRP5L TP53BP1 VPS39 ENSG00000273154 MUC3A PKIB
RAPGEF3 ZNF20 BCLAF1 RBM14 NEK11 GDF9 SRSF4 NRDC KPNA5 IMP3 THAP9-AS1 UBE2A POP4 SYNGR4 CUL7 LRPAP1 SINHCAF PPP4R3A MTARC2 AC067930.1 AOX1 INCENP SHCBP1 SMIM14-DT AL353708.1
ITGAE HIKESHI ZBTB12 JMJD1C NUTM2A-AS1 RNU6-1106P GINS3 GTSE1-DT AC068675.1 LRRC57 RPL31 PIERCE1 GOT1 AIP DNAJC27-AS1 AHR MIR6081 H4C4 RBM5 RWDD4 PXT1 RBM8A NSUN6 TCF7L2 BYSL
RNF167 VESTAR RAD50 TIMM21 ENSG00000254635 TBC1D17 LACTB2-AS1 ZNF850 ANKRD12 ENTPD3-AS1 CPEB2-DT LYNX1 BAG3 TMPOP2 ZFP82 ENSG00000231770 IFT70A LOC124902280 NECAB3 DCTN5 DCP1A PGAP2 HAGH COX7A2L SC5D
RPL9 UGDH RPL19 MOGAT1 LRFN2 HMGN2 SMAD2 AC108673.3 SCARNA16 BTG2-DT AL662797.1 SREK1IP1 FLOT1 CHMP7 SIKE1 BTBD3 DNAJC27 PCYOX1L MIR5093 SNORA21 CIT LCDR TFB2M TYK2 ACOX1
ZFP14 POLR1B CCNB3 AC010654.1 ENSG00000225442 BLOC1S5 SNAPC5 SMAD3 CIDEC HTR7P1 FBXO38 ENSG00000261420 ODAD3 MRPS26 WIPF2 ZKSCAN4 TIMM23B ENSG00000225138 EPN1 HTRA2 BCAS3 ENSG00000256100 TCERG1 AC007029.1 RDH10
CDC42EP5 NECAB1 RNU7-88P TIMELESS TEFM EXD3 IQCE PRKCZ-DT ITGB1 CDC14A MIR4437 ECH1 SUCLA2-AS1 DYNC2LI1 EIF2B4 FHIP1B DNAJC12 ATRAID SNORA84 ERCC6L2-AS1 CRKL AL355490.2 MINPP1 ENSG00000244619 H2AJ
NSMAF ODF2 BLOC1S1 MIR5695 ENSG00000214826 HACL1 JPX CLASP1 HGS FUS SLC7A11 PHRF1 DDX19A TCF12 LINC02275 GNAZ BCL10 DCUN1D4 ENSG00000256594 RWDD3 PPP1R18 KMT2C SYP OGFOD3 RFWD3
ACBD3 PAFAH1B2 SH3D19 S100A4 ADIPOR2 C5orf63 ZNF426-DT KDM1A DDX23 DRAP1 SNORD51 TRMT10A CAPS2 SLCO4A1 SAMD13 TMEM120A E2F2 KIF14 AC069213.1 INTS1 ENSG00000274605 APOBEC1 FBXL19 TAL1 NRBF2
PLS3 MVB12A RPL32 MIR4515 LIN28B CSNK1A1 NKAPP1 STX16-NPEPL1 IL4I1 BMPR2 MORN2 PPP4R3B RASSF1 CSNK1G2 IDH3G GGCTP1 KIAA0753 SREK1 CCNL2 RMND5A CCDC107 NDUFC1 ENSG00000260806 UTP25 ZNF23
POLD1 ENSG00000139323 PDGFC ANXA9 ENSG00000253257 SLC45A4 NUDC ANKS3 PIH1D1 ANP32E ANKRD36B HEXIM1 SCARNA2 ACSM1 CCDC88A ENSG00000280129 PSEN1 NSRP1 SPRY4 TMPO ENSG00000258633 SNORD37 SEC23A H2BC9 ISCA2
LOC124905013 TDG VRK1 ANKRD39 FAIM KIAA0513 PRIMPOL PIGN ZNF227 LOC101929566 DOCK4 KIF18B GALNT1 SUMF2 DCBLD2 ALG12 NIP7 RCC1 UBE2R2 DNTTIP2 HMGB3 MID1IP1 AGA RNU7-27P COMMD6
LMBRD2 ENSG00000259687 FAM185A ERLEC1 PSMD4 CENPC EXOSC2 MIF4GD IBTK RPS4Y1 DPH5-DT LIMS1 LRRD1 ENSG00000281162 UBE2S RGS9BP FADD SNORD101 DYNC1H1 SNX10 CSTPP1 ZBED8L PGBD4 LINC00869 LYZ
ABCA2 ENSG00000266575 FLT4 CPEB2 ATG12 ZFAND5 SDCBP2-AS1 TRAPPC2 DCAF17 AGMO RPS20P29 SH3GL1 THEM4 FDXR ENSG00000271495 FOXJ3 RABGEF1 PRAC1 ENSG00000280440 KCTD21-AS1 TP53RK HSD17B1 LOC124903629 DBI ENSG00000280331
LINC02068 PRH1-PRR4 RFC5 NDEL1 MPP1 ARL8B ISG20L2 SH3BGR MYCN RBM22 INVS HNRNPH2 JPT2 ZNF284 TBC1D4 MAZ AC005828.4 ARIH1 ENSG00000277502 SLC66A3 SAV1 ITPR1 NDOR1 AC084082.1 BAZ2A
ZNF420 SLC17A1 ENSG00000231441 AMMECR1L OTX2-AS1 RBM48 TNFAIP6 RSRP1 PIGT NUDCD3 ENSG00000273734 LOC105372430 RAB1B AC245052.1 RPL7L1 ENSG00000227543 RAP1GDS1 ABCB7 DOLPP1 ZNF148 PSME3 DYNC1I2 HMGB1 ENSG00000263884 MKRN1
ZFYVE26 LINC01126 SMTN ENSG00000272894 NXF1 ENSG00000258101 USP8 PDAP1 HNRNPDL SLC22A23 AC010333.3 PMPCA KCTD13 NUB1 TGDS PRDM4 NVL AC124283.1 ENSG00000258924 ENSG00000254099 EPM2A-DT SNORD27 SNF8 ENSG00000281126 STXBP1
ENSG00000274922 FSCN1 RAD51B CFAP54 PRMT6 AL031848.1 CNIH1 MIR4674 ACOX2 DUS3L MTCP1 NODAL CSPG5 ZNF605 LOC388282 CDKN2AIP ENSG00000258311 BAX TECPR1 FANCE ENSG00000260475 USP39 WDR83OS SMURF2 TCIM
PSMD2 RAD18 ZNF850-DT RAB11B PFKFB4 HMGN4 IMPDH2 CC2D1B AL135905.1 ENSG00000174840 ZNF696 ENSG00000253552 ANXA4 UBE2D1 PSMF1 ENSG00000236617 ARSG ZNF225 TSPEAR-AS1 TMEM181 PPP1R8 CHID1 XPO5 STEAP1 RELT
RAD51 COX8A ENSG00000226747 RN7SL3 UBA52 CTSH ENSG00000278083 RFX2 NAPG PRMT3 TRABD-AS1 EMC1 NDUFB9 CACTIN CHD1 AL034428.1 SP4 RPS15AP11 MTG2 NUDT19 HMSD PM20D2 YAE1 MIR4521 RSAD1
ENSG00000268230 ZNF596 ARMCX5 WDR31 ATP11B CDC42SE1 WDR77 ACTN1 TXNL1 CDC23 MRPS17 ENSG00000270607 DIDO1 CEP78 MSH5 NTMT1 NME3 SCG5 FCGRT PPP1R12A PSMB4 KPNA2 IER3 ATXN7L3 RILP
AP003128.1 SUGP2 ENSG00000184220 BPNT1 ACP1 SNORA26 PITHD1 RNVU1-3 SPEG SDC4 PILRA FZD2 SLC33A2 SIAH1 FAM131B-AS2 TWF1 ENSG00000279806 ABHD4 ENSG00000271538 PDCD2 ITGB1BP1 RTBDN BMS1 AC078850.2 NUP43
SH2D5 HSD52 C8orf33 KLHL28 ENSG00000214289 ERN1 ZNF721 GUSB ENSG00000267395 CARMIL2 NRIP1 CFLAR RSPH1-DT AC020978.4 TRIAP1 CKS2 HNF1A-AS1 C1QBP FGF14-IT1 ENSG00000235159 BBOF1 ENSG00000229862 PLEKHM3 CCNJ SNORD24
CHD3 THAP4 ARMH1 DHX15 CRIM1-DT CELSR1 MCM7 SDCCAG8 ADGRG6 TYW1B ZSWIM9 METAP1D KIF20A SASS6 TSSK6 C3orf38 WWP2 MCM3AP MSL2 TAFAZZIN SCAF4 DNAAF8 RPL36A-HNRNPH2 LDAH SELENOW
CEP192P1 H2BC18 LZIC KIAA1143 CHRNA2 PBK CDC42SE2 RPL23AP5 FNBP1 LINC00216 YARS1 RPS6KB1 PPARGC1A ATF6-DT NEURL4 MORC2 LINC00601 SMARCD2 LINC00652 GPT2 PIP4P1 AC010487.3 ABCF1 TFIP11 STX3
PPP1R15A BPTF SON INKA2 RPS3A LINC01206 NOP53 POFUT3 LSM5 SNX13 ERICH6 RAB5B ARHGEF39 ZCRB1 ZW10 AL157400.3 KSR1 RPP40 MIS12 NIPBL RAB11FIP1 APEX2 ENSG00000237004 NR0B2 ENSG00000218617
IFT70B RANBP3-DT DHX8 WWP1 SNW1 CXXC4 TNFAIP1 RRP1B SLC35A3 ARSF GANAB AL138899.1 PPFIBP1 MIR3928 IST1 RAD51AP1 SLC41A3 LOC105372705 ABCA7 HIRIP3 MAP4 PRSS27 RNY4P10 SLC18B1 MRPL21
KLHL22 SBNO1 COL16A1 NBPF3 SLC2A1-DT TMEM183A PFN1 NOAZFP ENSG00000279095 ENSG00000267261 ORAI1 PEX11B TRIM4 AC016257.1 RBM26 SUDS3 ENSG00000247844 RHOT2 ODAD4 STK11 RHEBL1 WDR62 ZNF550 TUBB4B POLD2
AP000347.2 ENSG00000260657 ENSG00000271380 SLFN11 ST3GAL3 ENSG00000271784 LOC124902769 ENSG00000225292 UCHL1-DT GATD1-DT AC092807.3 AP002433.1 MAPK3 TECR IRAG1-AS1 SLC17A9 PARP1 IL23A NACA HAX1 DZIP3 SZRD1 UBAP1 CDIPT MAGOH
GARNL3 ACVR1 DHRS11 ZNF620 MFAP3 KIF9 LOC124906194 AP1S1 YJU2B RHOBTB3 SNAP47 SENP3 ZFHX3 PSMD6 ARPC5L CASP8AP2 MED9 HSPA14 TMEM51 FAHD2A ABHD14A-ACY1 LOC105274304 ENSG00000206417 METTL23 ENSG00000231881
CPEB3 NOL6 ARID3B HYCC2 CYB5R5 MIR4757 TACR1-AS1 USP42 SNORA40 SAXO1 ITGAV ENSG00000279329 ENSG00000226856 AC008735.2 NEMF ORC4 HROB DENND2B PROS1 ENSG00000279886 TSPAN10 ANGEL1 AC120498.9 TUBB2B SRP19
GAL3ST1 PUS1 GNB1 ENSG00000277599 RPS6 EMSY CCT6P3 MIDEAS TNFRSF1A RAB14 GET4 AEN SNORD55 ENSG00000261439 FAM3C FARP2 PSMB1 PKMYT1 PRPF40B POLR3GL KIF3B ENSG00000254860 LINC00706 TTC36 LTBP4
ANTKMT RBMS3-AS3 LAMTOR2 TEF GPAM SPG11 ZNF133 NKRF ARL6IP6 ENSG00000181222 LOC100996660 ZNF138 GPBP1L1 PEX3 CHORDC1 MIR647 IPPK AL358115.1 MEIS2 SARS1 IGFL4 SPTSSA OAZ3 MON2 FLYWCH1
ENSG00000280367 ENSG00000236519 AL591222.1 RBBP5 ZNF609 LINC00667 FBXL14 AP000692.2 SLC19A1 NELFA MMACHC ENSG00000257489 TMEM91 WDFY1 INTS9 TTC12 RXRB GEMIN4 AL365356.4 TRIM69 DPY19L4 TIA1 OXTR RPS26 GPC2
VPS9D1 AP4B1 RHBDD3 SLC2A8 EXOC7 ENSG00000196826 MARF1 GCLM NFATC4 LOC124900291 PRAME-AS GIN1 IFT74 AL139120.1 LRPPRC H3C9P STUM SFT2D2 PLXDC1 DHPS DNAJB11 ANKRD36 MPPE1 PRPF18 UBE2V1
MOB4 SNX12 CCDC137 CDC37 RPRD1B RNF126 AC093503.2 PBXIP1 ANXA6 LY6G5C CORO7 ACAP3 IPO9 FRMD6 CYSRT1 NIFK-AS1 ENSG00000226756 COA8 HIPK3 LYRM2 BUB1 DAP ZNF71 ENSG00000255432 PHB1
H2BC6 NDUFA8 ZBTB20-AS4 ENSG00000269680 KDELR2 WASF1 LOC124901405 SNORA72 AL391834.2 SYT7 CPB2-AS1 AC135050.4 PTER ENKUR AC010761.6 ENSG00000272741 YAF2 UTP14A CYP2E1 MAIP1 ARMC1 ZNF266 PRRT1B PRAP1 CCDC148
TRPM7 MEST CCNB1 CCDC163 KAT14 GYPE ANKRD37 TSR3 MAPK1 PPIP5K2 ATP1A1-AS1 BATF3 RPL26L1 SRSF5 MAP3K7CL GOLGA5 AL358613.2 AMN1 BORCS5 GYPB RUFY2 PCCA MED27 IGF1R PSMC1
TBC1D22B G2E3 TMEM131 ZNF487 ERV3-1 NQO2-AS1 AC013726.1 USP36 SARDH FBXO22 PCNA ENSG00000259132 TPP2 EEF1B2 KMT2D ASPM MUS81 ARHGEF17-AS1 IQGAP3 POLR1C CNOT3 C6orf120 ACOT13 ENY2 CSTF3-DT
AC002310.4 BAIAP2 EIF5A AADAT RHOB AL807757.2 PTS SRSF7 USP48 P4HA1 SPNS1 ZNF274 TIMM9 DNAI4 MIR6821 RPL3 SKIC3 EEF2K C4BPB COX10 NUP133 HELZ MED4 AXIN2 AASS
ENSG00000260669 WDR36 RNPC3-DT RNF26 SYNRG OCIAD1 ZBTB49 LARS2 PYROXD2 PHACTR4 EIF2B5 OSBPL6 AL158152.2 UBE2V1P4 RASGEF1B TADA1 YIPF4 MEGF9 SNRPB2 SMIM19 DGCR2 STK25 MCM9 SENP1 PELP1-DT
EPHB4 SLC30A5 ENSG00000271040 ZNF816-ZNF321P RNF44 ENSG00000255121 FBXO15 LYPLAL1 PNPLA8 TMEM52B ARAP1 ASXL1 PIK3R2 ADH4 EIF1AX CCDC142 RBFA UACA SPINT1-AS1 MIR1538 FYRD1 POLQ PSMB5 AC139530.3 PIP4K2B
ACTG1P25 RPS5 RNY1 GTPBP6 SGCE RPL9P14 ACP2 SPTA1 RAG1 KXD1 CYTH1 STAU2 GRIPAP1 GLIPR1L1 NPRL3 GTPBP2 PPM1G ST7-OT4 ARMH3 APPBP2 PPARD TRIM28 SAMHD1 GON4L ADNP
FDX2 ZNF384 NOP56 GDF15 MRPL36 FERRY3 RAP2B ZNF213 PUS3 CCDC14 C11orf58 DHX38 CCDC7 PRELID3A SNRNP200 ENSG00000272888 MTG1 EDA PRPF39 ENSG00000261002 RPS23 FXN ATL1 CEP250 OAZ2
ENSG00000277524 OSBP NOP14 ENSG00000236053 TMEM222 ATAD5 UBA6 STEAP2-AS1 H2BC11 CDC7 TAFA2 MIR5588 NDUFAF5 SEMA4C ZNHIT1 GNL2 RNF130 MAP2K1 LOC124902828 LINC02410 ITGAL ENSG00000271443 R3HCC1 RNASEH2A LINC01089
SPRY1 PCGF6 SNORA14B DBIL5P NAPA CTDP1-DT MSMP PAK4 NINJ1 TEX9 BHLHA15 SEMA3D UBTD1 SMIM15 ENSG00000273750 ENSG00000263293 AC005759.1 RAB29 C16orf95-DT TRIM36 AP005329.3 RPL35A SIRT5 H2BC3 ENSG00000228624
ELMO3 ACVR2B-AS1 SEPTIN1 SLC38A11 MTFP1 CIAO2A FAM76A CSTF3 FKBP15 ENSG00000220378 SCML2 THAP7-AS1 TMEM179B TUSC3 TEPSIN RGS2 GCLC UNK KIN ENSG00000242136 LMBR1 SCAMP1-AS1 SLC39A14 SPPL2A CEP112
ENSG00000198948 WAPL UBOX5 POLG-DT SAFB2 ATP5MF-PTCD1 NT5C3A IDS TMCC1-DT ORMDL3 ERH WDR35-DT LOC105371240 ENSG00000259171 FICD FLYWCH2 TMEM161B NCBP3 MED17 THUMPD1 TNS2 MIER2 SLC44A1 ZNF268 ENSG00000272822
MAPK1IP1L ZNF865 DMAP1 MRPS30 AC120024.1 TTC32 AC004817.3 ID4 CIAO3 GEN1 ZNF181 METTL27 TRIM59 LDLR ABCC2 LOC105369187 H2AC10P CYC1 RABL2A POLD3 VPS33A ALG2 NRDE2 ABCB10 SRSF3
GLO1 TSSC4 PSAP MIR5696 ZNF548 ACTL6A AP1M1 NBEAL1 ENSG00000234816 SPTLC2 KBTBD8 ESPL1 TCTN3 ENSG00000253695 NSL1 RHBDL1 TTC28-AS1 INHBE MAVS GPX4 MDM2 NPM1 ELOVL6 OSTC IFITM3
RNF187 NSDHL EEF1G SPC25 SVIL ZNF56P BRF1 ATP6V1E1 TSPAN19 ZNF146 AKR1A1 RAD21 PGAM5 AL031274.1 METTL5 ENSG00000105889 KIF2C CMTM3 APBA3 PNKP C22orf46P VAMP8 MED28 PET117 B4GALT3
DLGAP1-AS6 DDTP1 ST7-AS1 AC004156.1 ENSG00000253320 CLNS1A H2BC21 SLC7A6OS AC133919.2 IQGAP2 TIAL1 PRRG2 PI4KB ADNP2 GORAB-AS1 AC048341.2 GUSBP1 MCTS2 SBDSP1 THTPA TEDC1 PPP1R7 MTHFSD CDH13-AS2 RNU1-43P
ST3GAL5 RPL23A ENSG00000251445 ENSG00000251685 TK2 RPS2 COPS8-DT EEF1AKMT2 ENSG00000226330 LINC01931 CASP3 EFHC1 ENSG00000282682 KLHDC8B MED16 MHENCR EEFSEC HERC6 PDSS2 LSM11 C21orf58 WDR11 DDX47 AC026191.1 HAVCR2
RMND5B MIR5188 ZCCHC14 U2SURP-AS1 ATP6V1B1-AS1 CTBP1-DT AC242426.2 EIF4H JUP STAP2 ESF1 AKAP19 AL589990.1 MAGI1 KMT5A FNTB IRF7 ANAPC2 PAWR KBTBD7 PTPN11 WDR12 NAE1 SCN2A POLR3C
TSG101 HELB FHOD1 ATP8B1-AS1 BLM YTHDC1 ENSG00000197182 TBCEL TMEM132A KLC2 REPIN1 TRIB3 ISY1 RNVU1-2A NRSN2 ESYT1 ATP5IF1 CISD3 MRPL9 PART1 C9orf85 STMN1 EOGT ENSG00000258957 ENSG00000257839
MYO10 CFAP298 HCFC2 CCDC124 CFAP410 AC245014.1 ENSG00000262660 SLC35E2B ENSG00000237945 RBFOX2 CBX1 ZSWIM3 PCBP4 ZNF830 SAP30L-AS1 MAP3K3 LINC00654 GIT1 GEMIN5 MIR4638 SSX2IP ENSG00000275948 VPS53 ENSG00000233203 TTC13
LANCL1 HNRNPL ARHGEF18 LUC7L MAT2A AL450468.2 ANKRD16 ZBTB38 LINC02987 SNORD42B MRGBP FKRP C8orf58 FZD1 CYB5R2 WASHC5 EIF3A ELOVL2-AS1 RALGAPA2 ZNF775-AS1 RNU2-2 EMG1 C4orf33 ATAT1 ENSG00000260213
NHP2 RARS1 RAB12 AC023389.1 PMS2 ENSG00000249540 SUCLG1 SNAPC3 CIC TMPO-AS1 ECT2 PAX3 TOP2A GCC2-AS1 AC145207.2 BIN3 ADK ENSG00000279491 DHDDS ENSG00000273015 MTHFD1L TMEM115 CLCN3 ALG8 ARHGEF7
MIR5091 RHOJ ENSG00000255533 ENSG00000254363 ENSG00000223745 ZNF112 ENSG00000156273 RIT1 IL5 POU3F1 KCTD2 ENSG00000279221 UCHL5 PYCR3 TSPYL2 FDPS NCKAP5 TAB3 TST ID1 MMAB BMPER ACD EIF2D KLHL12
PCLAF ENSG00000259637 RRP7BP ERI2 HNRNPA2B1 PRMT5 SYMPK ENSG00000260927 MDH1B VWA7 AZI2 ENSG00000229498 LOC101927609 NEURL1B FAAP20 ARC NEK9 DHRS4 GPR176-DT DVL3 RNA5SP448 SRRM3 ENSG00000253133 BIRC6 PSD4
ZNF83 CHD9 SLC5A6 ENSG00000245694 RAP1B NPY5R ENSG00000244879 MAPK14 CALR3 TTC14 PCNX4 PEBP4 USP33 NOS1AP ACAA1 AL139286.2 RNF139 PIF1 SPECC1L-ADORA2A ADAMTSL5 ENSG00000244513 ETFA AL121970.1 NUBP1 DDX46
PRR11 DAP-DT TMEM245 PRP4K CSRP2 H2AC7 LIN54 AL512488.1 ENSG00000205464 RIOK1 FNIP1 HSD17B2 ENSG00000260729 TPH2 CDC123 DBR1 MIX23 AC111182.1 YWHAE CLPP UBA2 CBX4 EMC6 SUPT5H NBPF9
AL160313.1 TEX38 NID1 STRN BZW2 MBD3 ABCD3 PLCG1 PIN1-DT GAPDH UPF1 AC004825.2 AP001269.4 AMD1 ENSG00000230570 TPRA1 ITPR2 VGLL2 NKD1 ZMIZ1 FBXO34-AS1 ENSG00000277602 LINC00957 ZBTB3 FKBP2
CTNND1 ZNF367 INO80 INTS13 ZNF783 NSUN4 TMEM106C EFCAB11 NUMA1 ENSG00000228274 MRPS27 STAT5B MAP2K3 PPT2 MEX3C SCP2 ZFX-AS1 ENSG00000259867 MTMR14 ENSG00000274884 CARS2 RPS8 DEPDC1B SEPTIN7 MYO5C
ZNF664 MCPH1 KLB AC121761.2 VIM ENSG00000275693 RCC1L AC018521.6 INPP5B ERF NEMP2-DT ECHDC1 TM7SF2 GLMP GPRC5B PHF20 FN3KRP HTR5A SPATC1L GATB TMEM79 BRD1 TRIP10 ENSG00000267110 ENSG00000260526
ETV4 ZNF593 IPO7 ESPN ACTMAP ZNF649-AS1 LCA5L YWHAQ COQ10A C6orf52 ABITRAM PSMA7 LINC02846 ATMIN BRD7 FAM227B MIS18BP1 N4BP2 SPATA1 GBF1 FSIP1 TRAPPC12 GOLGA1 TRIM2 ENSG00000231170
PTOV1-AS1 ZSWIM4 COPS8 IRF9 PSMG1 RNF103-CHMP3 BTBD10 AC104564.4 ABHD16A TIMM8B LOC124903031 ENSG00000249262 GORAB CDON MTA2 TACO1 TMUB2 MYO1B-AS1 HAUS2 DHRS4-AS1 LRRC40 ENSG00000213946 CARS1 CST3 RWDD2B
ENSG00000278013 CZIB-DT LOC124900562 UTP11 SNORD49A AC087388.1 ENSG00000250061 IGFLR1 ZNF644 SAMD4B GABARAP NAP1L1 NUP205 PEX12 CCDC25 NMD3 POLG CEP57 BCAS2 AMN1-AS1 NLE1 FAM133B AL139130.1 WASHC2A SUPT16H
ZNF764 PRPF8 ABCA15P ENSG00000272410 RAB30 C2orf69 ITGB5 ENSG00000259349 AL161729.1 KIAA1958 FHL3 HNRNPUL2-BSCL2 H1-2 AC068205.2 SNORA78 LACTB2 MIR320A PPP2R5D HSD17B7 LINC01547 PEX19 CHD6 MED28-DT HUWE1 CENPU
SRPK2 COPS7A RN7SL513P TMEM209 AC002310.2 MARS2 FZD9 ZNF669 MAN2B1 ENSG00000266997 LYSMD3 PTBP1 PRKD2 ZNF30 ACAT1 NDFIP2 SLC1A5 DNAAF4 SNORA73B ENSG00000244036 DENR AC073957.1 BRWD3 KARS1 C22orf39
TMPRSS9 KDM5B VPS52 VSTM5 AC004233.2 UBE3A SOX13 YBX3 SPATS2 KBTBD2 OSMR HJV IQCH PLEKHB2 RPL13A HECTD3 CRYM CDKN2C QTRT1 TSNAXIP1 RC3H2 AL645941.3 ARFIP2 RPL36A RMP24
CLDN6 NDUFA11 SNORD95 ENSG00000269533 SPRYD3 LONP2 RHBG DUT-AS1 SLX9 GYS1 TMPRSS6 LOC105369728 MRPL24 ENSG00000228323 ENSG00000250622 RN7SK TOPORS SLC35D1 PRRT2 NRSN2-AS1 SOAT1 ASCC1 LBX2-AS1 PHF13 AJUBA
ENSG00000188185 TXNIP PLK3 SLC38A4-AS1 NCKIPSD RNA5SP429 PUS7L RNPS1 FAM107B ZNF155 PSMC2 TRA2A VHL ENSG00000231113 FSIP2 KCTD9 WNK1 CTNNA1 C11orf91 GOLGA2 TOMM22 MDH2 CC2D2B AC023790.2 DOK1
CCND1 ENSG00000257052 MBD3L1 OCRL TXNDC9 ENSG00000279136 INHA PIGX CAPN10-DT RTCB EXOC3 SCAP TAMM41 RBM45 ACOT7 GTF3C3 TUBB3 ENSG00000144785 MAGI3 AL353771.1 RNU5F-1 LOC124902453 SLC13A3 UQCC4 CNP
PGAP3 TPGS1 HNRNPA1 ABRAXAS2 AC142472.1 TMEM123 HNRNPU HINT1 GTF2A1-AS1 CFAP263 EEF1A1P23 BCKDHB VPS4B SUCLA2 ZNF223 ISL1 FASTKD1 NPIPB2 PAN2 DSCC1 ST7L MIR3613 RAB30-DT MITD1 VPS54
SH3RF1 ENSG00000251569 AC020765.2 LRRC75B RAB4A ENSG00000276089 ENSG00000215790 LOC100130612 SOX9 NME1 CANT1 GPR161 CIZ1 DCAKD IQCB1 VPS16 NTM GPSM3 ATXN7L3B RIC8A ZNF521 EDC3 RPS2P46 EPCIP-AS1 ENSG00000260778
GOLGA3 ADAM17 ENSG00000124593 XAB2 RBM15B ENSG00000283201 RN7SL472P TONSL EIF4A2 C14orf93 LNPK WIPI1 BX284668.6 CHTF18 SVOP ENSG00000280734 MRFAP1 DNMT3A ENSG00000275294 AL161668.1 SERP1 ARL6IP1 TRIT1 KIZ SPA17
AGPAT1 ENSG00000264772 DLX6 SLC7A5 MZT2A DHH NANS E2F3 DMKN EMC3 OGT RNU6-599P TRMT112 ZBTB40 GPR137 SLC35A2 DCUN1D5 EPRS1 MYSM1 FAM111A ENO4 C19orf47 ENSG00000232874 NDUFC2-KCTD14 MIR3178
ENSG00000273269 LIAS CARHSP1 TFRC POLR2F MIR193B ZC3H7A C8orf82 A3GALT2 PTDSS2 CASC3 ZNF446 ENSG00000272967 PPP5D1P ZNF107 AL360268.1 EZR GLB1L3 PLEKHG5 DDX27 FBXO10 UMAD1 SLC60A2-DT ENSG00000270761 OFD1
DCPH1 ENSG00000239985 AC012615.1 TCF4 EIF4EBP2 ZSWIM1 ATG16L2 BZW1 TSPAN9 CCDC183 LUC7L3 ENSG00000224647 COPS3 MRPL38 LITAFD MIR618 ENSG00000255073 PNKD RBSN LOC101928565 CFL1 SPHK2 TRIP13 CD99 STAT4
SLC35D4 RHOG TMEM82 PHKG2 REXO2 ENSG00000279691 TRAF6 BCKDK CHLSN ANKRD1 VRK3 RRS1 METTL9 MARCHF8 APP-DT RNU6-645P AC009133.4 LACC1 EPB41L5 RGN NDUFAB1 COPB2-DT RRM1 AC027277.2 TAF1D
ZNF514 ZNF121 ANKFY1 NUDT8 ZNF778-DT RITA1 PRKAB2 TBX18 CENPP PNPT1 MDC1 ABTB2 SELENOP SKP1 NPDC1 RIPK1 FBXL22 NBN KDM3A CEP55 ESS2 ZNF674-AS1 NUTM1 H2AZ2-DT SDHAF3
PBRM1 AP001107.3 CEBPZOS PTK7 MIDEAS-AS1 PHF21A SORL1 KHDC1 CYGB SCFD1 MAP4K2 SLC9A3-OT1 MAN2A2 UBE2F-SCLY NSMCE3 ZNF639 NRBP1 MED20 DOC2A RPS14 ABI1 ENSG00000269307 ZNF691-DT CAP1P2 ENSG00000227492
LHPP MRPS34 SRSF11 IKZF4 MEP1A PLEKHG4 ANKMY1 ZNF316 CTCF ANGEL2 RECQL HDAC3 AC005840.2 UBE2B ENSG00000258017 RNU6-513P CD40 ENSG00000186854 SLC46A1 RPL36 CFAP69 CDC27 ENSG00000277112 ENSG00000250299 ENSG00000216775
USP11 NDUFS6 ZBTB17 MDH1 PABPN1 SRRM5 ENSG00000215440 GPR155 TTF2 LINC01431 ZNF277 CCDC191 SNORA64 MIRLET7I ATXN2L ENSG00000269476 ZNF252P-AS1 DNM1 TRA2B TMC6 PLXNA3 H3C4 ATF2 SENP8 PTPN1
UEVLD CFAP57 SNHG16 NOTCH2NLA FAM86B3P RBBP6 ABCB8 ENTPD1-AS1 DYNLRB1 MVK ZNF500 FNIP2 ARL4A BAZ2B AL161937.1 ENSG00000259080 ENTPD7 FZD5 MAFB XPO6 CUL2 H2AC11 DAB1 PPRC1 AC110769.2
MRPL51 PMS2P4 EP400P1 EFNB1 QPCTL RABGGTA TBC1D23 METTL8 PPP1R15B AP1AR PC MRPL2 ATAD3B HDAC4 ENSG00000267598 AC127002.2 MRPL44 RPLP1 SLC25A6 COX17 OSCAR CHTOP PPP1R35 CCL20 PIK3R4
ULK3 MAPK6-DT RN7SL181P ZSCAN31 APLP2 ZNF540 GINS1 RBM25 RPL23 ENSG00000272921 ZKSCAN2-DT ADAT3 ENSG00000271361 SYBU POFUT2 ENSG00000225506 TMEM208 ANG CERT1 MRFAP1L1 SNRPF-DT AC015849.2 IPO11 SNORA68 TFPT
E2F4 FABP5P5 DDX3X AHCTF1 NUDT7 CHCHD7 JADE1 TMEM9B FBXO43 ARID1A CETN3 CST5 H4C12 CITED2 DNAJC18 BUB3 ZBTB10 COL4A6 SELENOI ZNF497 ISLR2 FRAT2 C10orf95-AS1 AL109811.4 HMBOX1
AL358933.1 FBXO45 DAGLB RPS20 PRPF6 ENSG00000258539 GMFB C12orf43 PPP1R9B CPD TMEM184C SBNO2 RPL17 LINC03015 ITGB4 BACC1 HDAC2 CCDC167 STMP1 PTPRA ITGB1-DT PREPL ACAP1 PLEKHG2 RAB11A
PSMD3 AL138831.1 TSPAN13 CLINT1 ING5 ENOPH1 GNA12 AL356488.2 AUP1 THSD1
